positive regulation of JAK-STAT cascade (GO:0046427)
Danio rerio, FishEnrichr library GO Biological Process 2018

Set type: genes annotated to a Gene Ontology biological process

Genes (14):
osmr smtla prl2 smtlb prl tnfsf18 il6st ghra gh1 il7r jak2a ghrb lepr supt5h
